Relations of Homo sapiens CEND1 in curated interaction databases, through Pathway Commons

CEND1 interacts with EGFR (IntAct/BioGRID) [PMID 20029029, 31980649]; ERBB2 (IntAct/BioGRID) [PMID 31980649]; GLP1R (BioGRID) [PMID 23864651]; HNRNPH1 (BioGRID) [PMID 26760575]; MAGED4 (IntAct/BioGRID) [PMID 32296183]; MAGED4B (IntAct/BioGRID) [PMID 32296183]; MAPT (IntAct) [PMID 32812023, 35063084]; MFF (IntAct/BioGRID) [PMID 32296183]; TRIM67 (BioGRID) [PMID 36215168]; UBQLN4 (IntAct/BioGRID/HPRD) [PMID 16713569].